U-CH2
Homo sapiens, Harmonizome dataset COSMIC Cell Line Gene CNV Profiles

cell line derived from bone (Catalogue of Somatic Mutations In Cancer)

Set type: cell line
Association: gene-cell line associations by copy number variation of gene across cell lines
Measurement: copy number variation by microarray

Low copy number (2):
AMY2A AMY1A
